# MMP2

Organism: Homo sapiens
Source: Enrichr library BioPlex 2017
Set type: proteins that physically interact with the named protein or belong to its complex
Resource: http://bioplex.hms.harvard.edu/

Genes (17):
- COL12A1 (collagen type XII alpha 1 chain)
- COL14A1 (collagen type XIV alpha 1 chain)
- COL18A1 (collagen type XVIII alpha 1 chain)
- COL2A1 (collagen type II alpha 1 chain)
- COL4A1 (collagen type IV alpha 1 chain)
- COL4A2 (collagen type IV alpha 2 chain)
- COL4A6 (collagen type IV alpha 6 chain)
- COL5A1 (collagen type V alpha 1 chain)
- COL6A1 (collagen type VI alpha 1 chain)
- COL6A2 (collagen type VI alpha 2 chain)
- COLEC12 (collectin subfamily member 12)
- EDA (ectodysplasin A)
- FN1 (fibronectin 1)
- H2AC20 (H2A clustered histone 20)
- KLHL15 (kelch like family member 15)
- TIMP2 (TIMP metallopeptidase inhibitor 2)
- TIMP3 (TIMP metallopeptidase inhibitor 3)
